Set: Glutamate decarboxylase deficiency
Species: Homo sapiens
Database: Enrichr library Rare Diseases GeneRIF ARCHS4 Predictions
Set type: genes associated with a disease
Resource: https://www.ncbi.nlm.nih.gov/gene/about-generif

Genes (200):
ABCA5, ABCC8, ACSL6, ADCYAP1, AKAIN1, ALDOC, AMER3, ANKRD34C, AP3B2, ATP2B2, ATP6V0A1, BEX1, BMP5, BTBD8, CA8, CACNB4, CADPS, CALM1, CASR, CBX6, CD74, CDH18, CDH22, CEP126, CFC1,
CHGB, CHN1, CIROZ, CNKSR2, CNTN1, CNTN4, CPE, CPEB3, CPEB4, DLG2, DLGAP1, DNM3, DPP6, DYNC1I1, ELAPOR1, ENPP2, ENPP5, ENTPD3, ERO1B, FGF14, FRRS1L, FXYD2, G6PC2, GABARAPL2, GABBR2,
GABRA1, GABRG2, GAD2, GCG, GIPR, GLRA1, GLRB, GNAO1, GNG13, GPRASP1, GRIA2, GRIA3, GRID2, HADH, HAPLN4, HCN1, HLA-DMB, HLA-DOA, HLA-DPA1, HLA-DPB1, HLA-DRA, HLA-DRB3, HMGCLL1, IAPP, IDS,
IGIP, INS, INS-IGF2, ITPR1, KCNAB1, KCNC2, KCND3, KCNIP4, KCNJ6, KCNK16, KCNK3, KCNMA1, KCNMB2, KCNV1, KCTD8, KRT222, KSR2, LONRF2, MAFA, MAGI2, MAST3, MCF2L2, MOB1B, MTSS1, NAPB,
NEURL1, NEUROD1, NKX2-2, NOL4, NRXN1, NRXN3, PAK3, PALS2, PARM1, PARVB, PCLO, PCP2, PCP4, PCSK1, PCSK2, PDE8B, PDX1, PEMT, PFKFB2, PLCXD3, PLPPR4, PNMA2, PREPL, PRKCG, PTEN,
PTPRN, PTPRN2, QPCT, RAB3B, RAB3C, RASGRF1, RFX6, RIMBP2, RIN2, RIPPLY2, RP11-385J1.3, RRAGD, SAR1B, SCD5, SCG2, SCG3, SCG5, SCGB2A1, SCGN, SCN2A, SEC11C, SERINC1, SEZ6L, SGPP2, SGSM1,
SH3GL2, SHISAL2B, SHTN1, SLC12A5, SLC16A12, SLC1A6, SLC24A2, SLC25A34, SLC29A4, SLC2A13, SLC30A8, SLC4A10, SLC6A17, SLC7A14, SLC7A8, SNAP25, SNAP91, SNX29, SSR4, SSTR3, ST8SIA3, ST8SIA5, STXBP1, SUSD4, SYNGR4,
SYT13, SYT14, SYT16, SYT7, TBC1D24, THAP5, TMED4, TMED6, TMEM179, TMEM236, TMOD2, TPD52, TSPAN7, TSPYL1, TTR, UCN3, UNC13A, UNC13C, UNC79, UNC80, VWA5B2, WNT4, WSCD2, ZDHHC2, ZNF483
